Organism: Candidozyma auris
Source: Gene Ontology annotations
Aspect: biological process
Evidence codes: IEA electronic annotation

Genes annotated directly (1):
- B9J08_004935: acts upstream of or within, IEA

GO term: actomyosin contractile ring assembly actin filament bundle convergence
A process of actin filament bundle distribution that occurs in the context of assembling an actomyosin contractile ring during cytokinesis, and that results in the compaction of actin filaments into a tight ring.
Identifier: GO:0071520
Synonyms: actin filament bundle convergence involved in cytokinetic actomyosin contractile ring assembly
Parent terms: is a actin filament bundle convergence; is a actomyosin contractile ring assembly actin filament organization
